CRIM1
Homo sapiens, miEAA, NPInter mature

microRNAs (100):
- hsa-miR-1205
- hsa-miR-1229-3p
- hsa-miR-1244
- hsa-miR-1250-5p
- hsa-miR-1276
- hsa-miR-1284
- hsa-miR-129-2-3p
- hsa-miR-1304-5p
- hsa-miR-134-5p
- hsa-miR-137-3p
- hsa-miR-138-2-3p
- hsa-miR-141-3p
- hsa-miR-142-3p
- hsa-miR-145-3p
- hsa-miR-155-3p
- hsa-miR-15b-3p
- hsa-miR-16-1-3p
- hsa-miR-16-2-3p
- hsa-miR-17-3p
- hsa-miR-1827
- hsa-miR-18a-3p
- hsa-miR-18b-3p
- hsa-miR-195-3p
- hsa-miR-199a-3p
- hsa-miR-199b-3p
- hsa-miR-200b-3p
- hsa-miR-200c-3p
- hsa-miR-202-3p
- hsa-miR-203a-3p
- hsa-miR-21-3p
- hsa-miR-2114-3p
- hsa-miR-218-1-3p
- hsa-miR-222-3p
- hsa-miR-223-3p
- hsa-miR-24-1-5p
- hsa-miR-24-2-5p
- hsa-miR-27b-3p
- hsa-miR-300
- hsa-miR-302b-3p
- hsa-miR-302f
- hsa-miR-3065-3p
- hsa-miR-3118
- hsa-miR-3122
- hsa-miR-3129-5p
- hsa-miR-3138
- hsa-miR-3140-3p
- hsa-miR-3171
- hsa-miR-3180-3p
- hsa-miR-3192-5p
- hsa-miR-337-3p
- hsa-miR-338-3p
- hsa-miR-33a-3p
- hsa-miR-342-3p
- hsa-miR-34a-3p
- hsa-miR-369-3p
- hsa-miR-374a-3p
- hsa-miR-374b-3p
- hsa-miR-377-3p
- hsa-miR-381-3p
- hsa-miR-4260
- hsa-miR-4267
- hsa-miR-4272
- hsa-miR-4275
- hsa-miR-429
- hsa-miR-4311
- hsa-miR-4316
- hsa-miR-455-3p
- hsa-miR-4735-3p
- hsa-miR-483-3p
- hsa-miR-495-3p
- hsa-miR-509-3-5p
- hsa-miR-509-3p
- hsa-miR-510-5p
- hsa-miR-516a-3p
- hsa-miR-516b-3p
- hsa-miR-5195-3p
- hsa-miR-520f-3p
- hsa-miR-548m
- hsa-miR-550a-5p
- hsa-miR-556-3p
- hsa-miR-561-3p
- hsa-miR-562
- hsa-miR-573
- hsa-miR-582-3p
- hsa-miR-583
- hsa-miR-590-3p
- hsa-miR-603
- hsa-miR-625-3p
- hsa-miR-628-3p
- hsa-miR-631
- hsa-miR-636
- hsa-miR-637
- hsa-miR-650
- hsa-miR-758-3p
- hsa-miR-764
- hsa-miR-766-3p
- hsa-miR-770-5p
- hsa-miR-889-3p
- hsa-miR-935
- hsa-miR-943
